microRNA set: ZNF546
Species: Homo sapiens
Database: miEAA, NPInter mature

microRNAs (10):
- hsa-miR-126-3p
- hsa-miR-142-3p
- hsa-miR-15b-3p
- hsa-miR-199a-3p
- hsa-miR-199b-3p
- hsa-miR-3074-3p
- hsa-miR-340-3p
- hsa-miR-448
- hsa-miR-595
- hsa-miR-7-1-3p
